Organism: Homo sapiens
Source: Orphanet rare diseases and associated genes

Associated genes (1):
- DYRK1A (dual specificity tyrosine phosphorylation regulated kinase 1A): disease-causing germline mutation(s) (loss of function), PMID:25944381 PMID:25641759 PMID:26677511

Disease: Intellectual disability syndrome due to a DYRK1A point mutation
Identifier: ORPHA:464311
Parent terms: is a DYRK1A-related intellectual disability syndrome
